cystinosis
Drosophila melanogaster, Alliance of Genome Resources disease annotations

A lysosomal storage disease characterized by the abnormal accumulation of cystine in the lysosomes. It follows an autosomal recessive inheritance pattern and that has material basis in mutations in the CTNS gene, located on chromosome 17.

Identifier: DOID:1064
Synonyms: CTNS; cystine diatheses; Cystine Diathesis; Cystine Disease; cystine diseases; Cystine Storage Disease
Parent terms: is a autosomal recessive disease; is a lysosomal storage disease
Evidence codes: IEA electronic annotation

Associated genes (1):
- Ctns (Cystinosin): implicated via orthology, IEA based on CTNS (Hsa); IEA based on CTNS (Hsa), Ctns (Mmu), Ctns (Rno), ERS1 (Sce), ctns (Dre)
